MP_ABNORMAL_UTERINE_HORN_MORPHOLOGY
Mus musculus, MSigDB 2026.2.Mm, Mammalian Phenotype Ontology

any structural anomaly of either one of the pair of tubular extensions from the uterine body where the uterus and the uterine tubes meet; uterine horns are anterior Mullerian duct-derived structures

Exact source: MP:0009085

Members (18):
- Ap3b1 (adaptor-related protein complex 3, beta 1 subunit)
- Arb2a (ARB2 cotranscriptional regulator A)
- Chd7 (chromodomain helicase DNA binding protein 7)
- Drd2 (dopamine receptor D2)
- Epha1 (Eph receptor A1)
- Hoxa13 (homeobox A13)
- Igf2r (insulin-like growth factor 2 receptor)
- Lhcgr (luteinizing hormone/choriogonadotropin receptor)
- Lhfpl2 (lipoma HMGIC fusion partner-like 2)
- Lhx8 (LIM homeobox protein 8)
- Lzts2 (leucine zipper, putative tumor suppressor 2)
- Npr2 (natriuretic peptide receptor 2)
- Nr2f2 (nuclear receptor subfamily 2, group F, member 2)
- Pax2 (paired box 2)
- Pax8 (paired box 8)
- Porcn (porcupine O-acyltransferase)
- Tgfb2 (transforming growth factor, beta 2)
- Wwox (WW domain-containing oxidoreductase)
